Organism: Homo sapiens
Source: Probes & Drugs

Targets (4):
- ADRB2 (adrenoceptor beta 2): agonist, partial agonist; biochemical pActivity 6.1; cellular pActivity 6.44; drug target
- ADRB1 (adrenoceptor beta 1): agonist; biochemical pActivity 4.66; cellular pActivity 7.37
- ADRB3 (adrenoceptor beta 3): biochemical pActivity 4.33
- PMP22 (peripheral myelin protein 22): biochemical pActivity 4.07

Compound: ALBUTEROL
